organic substance transport
Homo sapiens, Harmonizome dataset GO Biological Process Annotations 2023

The directed movement of organic substances into, out of or within a cell, or between cells, or within a multicellular organism by means of some agent such as a transporter or pore. An organic substance is a molecular entity that contains carbon. (Gene Ontology, GO_0071702)

Link: http://amigo.geneontology.org/amigo/term/GO_0071702
Set type: biological process
Association: gene-biological process associations from curated gene annotations
Measurement: association by literature curation

Genes (202):
ABCA10, ABCA12, ABCA13, ABCA2, ABCA3, ABCA4, ABCA5, ABCA6, ABCA8, ABCA9, ABCB6, ABCB9, ABCC1, ABCC11, ABCD1, ABCD4, ABCG2, APOA4, APOA5, APOL2, AQP1, AQP10, AQP11, AQP2, AQP3,
AQP4, AQP5, AQP6, AQP7, AQP7P3, AQP8, AQP9, ARL6IP5, ARRDC1, ARRDC2, ARRDC3, ARRDC4, ARRDC5, ATP2A1, ATP2A3, ATP2B2, ATP2C1, AVP, CACNA1D, CACNA1S, CACNA2D1, CACNB3, CACNG3, CACNG6, CACNG7,
CACNG8, CALCRL, CAMK2A, CATSPER1, CAV1, CBLIF, CCL3, CCL5, CCL8, CCR1, CCR5, CD320, CD3G, CDH23, CENPF, CEP290, CETP, CHKA, CHMP1A, CHMP1B, CHMP2A, CHMP2B, CHMP3, CHRNA4, CHRNA7,
CHRNB2, CLN8, CLU, CMTM6, CSN2, CUBN, CYP27B1, DENND10, DENND10P1, DISP1, FLVCR1, FYN, GM2A, GRIN3A, HIKESHI, HSP90B1, ITPR1, KCNN4, KIF3A, LMAN2L, LOC100509620, LRP1B, LRP2, MFSD12, MFSD2A,
MFSD2B, MIA3, MYH9, NDC1, NHERF4, NME4, NMUR1, NMUR2, NRG1, PANX1, PCTP, PDPN, PICK1, PKD1, PKD2, PLEKHA8P1, PLTP, PPT1, PSEN1, PSEN2, RAB38, RAB7A, RAMP1, RAMP2, RAMP3,
RCAN3, RD3, RHCG, RILP, RUFY1, RYR1, RYR2, RYR3, SCAMP1, SCAMP2, SCAMP3, SCAMP4, SCAMP5, SELENOK, SLC17A3, SLC18A1, SLC18A2, SLC19A1, SLC22A1, SLC22A10, SLC22A11, SLC22A12, SLC22A16, SLC22A2, SLC22A24,
SLC22A25, SLC22A3, SLC22A4, SLC22A5, SLC22A6, SLC22A7, SLC22A9, SLC23A2, SLC24A1, SLC29A1, SLC29A2, SLC29A3, SLC29A4, SLC3A2, SLC47A1, SLC47A2, SLC48A1, SLC50A1, SLC67A1, SLC6A2, SLC6A3, SLC6A4, SLCO1A2, SLCO1B1, SLCO1B3,
SLCO2A1, SLCO2B1, SLN, SNX18, SNX33, SNX4, SNX7, SPNS2, TAP1, TCN1, TCN2, TNPO1, TOM1, TPT1, TRPC1, TRPC3, TRPC4, TRPC5, TRPM7, TRPV4, TRPV5, TRPV6, TXNIP, UPK3A, VAMP2,
VPS33B, ZG16
